Relations of Homo sapiens C1QL3 in curated interaction databases, through Pathway Commons

C1QL3 interacts with ADGRB3 (BioGRID) [PMID 21262840]; HBA1 (BioGRID) [PMID 33961781]; HBA2 (BioGRID) [PMID 33961781]; HBB (BioGRID) [PMID 33961781]; NRBP1 (BioGRID) [PMID 33961781]; SERPINH1 (HPRD) [PMID 10862616]; TSC22D2 (BioGRID) [PMID 33961781]; TSC22D3 (BioGRID) [PMID 33961781].